Organism: Mus musculus
Source: miEAA, miRTarBase mature

microRNAs (3):
mmu-miR-425-5p, mmu-miR-190a-5p, mmu-miR-15a-5p

microRNA set: Phip
